Organism: Danio rerio
Source: FishEnrichr library Phenotype GeneRIF Predicted zscore
Set type: genes predicted for the term from their co-expression with genes already linked to it

Genes (97):
vrtn, bms1, her5, apela, tbx16, akap12b, arf5, neurog1, ssrp1a, ccnd1, arf1, pwp2h, lfng, elavl1a, mapk14a, snai1a, yap1, metap2b, nucleolin, lft1, gspt1l, id1, gdf3, tdgf1, snu13b,
prim1, vgll4l, nipblb, selenoh, bmp2b, esco2, igf2bp1, ttk, fzd7b, amotl2a, smo, pou5f3, has2, asb11, cdkn1ca, rad21a, cdt1, etv4, mych, uhrf1, aspm, fbl, gpc4, actl6a, sox11b,
smarca4a, pcdh18b, ddx39ab, sall4, tp53, cdc25b, rac1a, ezh2, stm, cdk2, fgfr1a, pak4, ctcf, ror2, slc43a1a, pou3f2b, sox11a, dbx1b, ruvbl2, vox, gsc, dla, fgf3, her8a, wnt11,
hdac1, sox3, cdc6, snw1, noto, dtl, ryk, dvl2, dld, ncaph, rarab, tnpo2a, pnn, nusap1, rbmx, racgap1, vangl2, sae1, hcfc1a, chd7, dkc1, ajuba

Gene set: cranial nerve development
